protein localization to chromosome
Gallus gallus, Gene Ontology annotations

Any process in which a protein is transported to, or maintained at, a specific location on a chromosome.

Identifier: GO:0034502
Synonyms: protein localisation to chromosome
Parent terms: is a protein localization to organelle
Child terms with annotated genes: protein localization to chromosome, telomeric region (10); protein localization to chromatin (20); protein localization to chromosome, centromeric region (11); protein localization to condensed chromosome (8); protein localization to site of double-strand break (10)
Aspect: biological process
Evidence codes: IEA electronic annotation; ISS sequence or structural similarity

Genes annotated directly (3):
- G2E3 (G2/M-phase specific E3 ubiquitin protein ligase): involved in, IEA; ISS
- RPA1 (replication protein A1): involved in, IEA; ISS
- RPA2 (replication protein A2): involved in, IEA

Further genes annotated to more specific terms (50):
- A0A8V0XUV6
- ACD (adrenocortical dysplasia homolog)
- APLF (aprataxin and PNKP like factor)
- ATR (ATR serine/threonine kinase)
- ATRX (ATRX, chromatin remodeler)
- BRD2 (bromodomain containing 2)
- BRD3 (bromodomain containing 3)
- CBX5 (chromobox 5)
- CENPA (centromere protein A)
- CHAMP1 (chromosome alignment maintaining phosphoprotein 1)
- CHMP7 (charged multivesicular body protein 7)
- CTCF (CCCTC-binding factor)
- ERCC6 (ERCC excision repair 6, chromatin remodeling factor)
- ESR1 (estrogen receptor 1)
- GSG2 (germ cell associated 2, haspin)
- H2AX (H2A.X variant histone)
- HTATSF1 (HIV-1 Tat specific factor 1)
- INTS6 (integrator complex subunit 6)
- KNL1 (kinetochore scaffold 1)
- KNTC1 (kinetochore associated 1)
- LEMD2 (LEM domain containing 2)
- MCM8 (minichromosome maintenance 8 homologous recombination repair factor)
- MCM9 (minichromosome maintenance 9 homologous recombination repair factor)
- MMS22L (MMS22 like, DNA repair protein)
- MTBP (MDM2 binding protein)
- NBN (nibrin)
- PARP1 (poly(ADP-ribose) polymerase 1)
- PINX1 (PIN2 (TERF1) interacting telomerase inhibitor 1)
- PLK1 (polo like kinase 1)
- PPHLN1 (periphilin 1)
- RAD17 (RAD17 checkpoint clamp loader component)
- RAD21 (RAD21 cohesin complex component)
- RB1 (RB transcriptional corepressor 1)
- RCC2 (regulator of chromosome condensation 2)
- SLF1 (SMC5-SMC6 complex localization factor 1)
- SLF2 (SMC5-SMC6 complex localization factor 2)
- SPDL1 (spindle apparatus coiled-coil protein 1)
- TASOR (transcription activation suppressor)
- TERF2 (telomeric repeat binding factor 2)
- TNKS (tankyrase)
- TNKS2 (tankyrase 2)
- TNRC18 (trinucleotide repeat containing 18)
- TOPBP1 (topoisomerase (DNA) II binding protein 1)
- TP53BP1 (tumor protein p53 binding protein 1)
- TPP1 (tripeptidyl peptidase 1)
- UHRF1 (ubiquitin like with PHD and ring finger domains 1)
- XRCC4 (X-ray repair cross complementing 4)
- XRCC5 (X-ray repair cross complementing 5)
- ZMYND8 (zinc finger MYND-type containing 8)
- ZWILCH (zwilch kinetochore protein)
